Organism: Drosophila melanogaster
Source: FlyEnrichr library GO Biological Process GeneRIF Predicted zscore
Set type: genes predicted for the term from their co-expression with genes already linked to it

Genes (45):
Mcm2 Girdin dx hang CycD woc Sas-4 PolG1 Rbf mus101 dup msk asp mu2 Marcal1 dom nito Nup358 msl-1 Nup154 Sym Blm PolD1 Ranbp21 Capr
E(bx) gwl elg1 Set8 Acf Nup153 polybromo srl Mgtor rig yem Hira PolH bin3 Etl1 del ADD1 Pcl Cenp-C spd-2

Set: homologous chromosome segregation (GO:0045143)
